Gene list: hsa-miR-720
Species: Homo sapiens
Database: Enrichr library TargetScan microRNA 2017
Set type: predicted targets of a microRNA
Resource: http://www.targetscan.org/

Genes (1002):
AAK1, AARS2, ABCB5, ABCD1, ABCD3, ABHD2, ABI2, ACAD11, ACER3, ACOX1, ACP3, ACVR1B, ADAM11, ADAMTS17, ADAP2, ADARB2, ADCK1, ADCY2, ADCY9, ADD1, ADGRD1, ADM, ADM2, ADPRS, ADRB1,
AFAP1, AFG2A, AGAP2, AGMO, AGPAT3, AHDC1, AHRR, AIFM2, AIPL1, AK4, AKAP5, AKR1B1, AKR1D1, AKR7L, AKT3, ALDH5A1, ALG2, ALOX15B, ALPP, AMER3, ANAPC16, ANGPT2, ANKLE1, ANKRD12, ANKRD13C,
ANKRD16, ANKRD22, AP1S3, AP4S1, APOC4, APOF, APOL1, APOL6, AQP10, ARFGAP1, ARFIP2, ARHGAP19, ARHGAP25, ARHGAP26, ARHGAP31, ARHGAP35, ARHGEF39, ARID1A, ARIH2OS, ARL3, ARL4C, ARMC5, ARNT, ARPC4-TTLL3, ARSB,
ARX, ASB1, ASB11, ASCL2, ASF1B, ASH1L, ATAD3C, ATG13, ATP10B, ATP1A2, ATP2A3, ATP9A, ATXN7L1, B3GALT6, BAP1, BCDIN3D, BCL11B, BCL2L13, BCL9, BCLAF3, BHLHE22, BHMT2, BICD2, BNIPL, BPTF,
BRCC3, BTBD6, BTBD9, BTN3A2, BTNL9, BUD13, BUD31, C14orf119, C17orf75, C19orf25, C2orf68, C6orf132, C8orf44-SGK3, CA12, CABLES1, CABLES2, CABP4, CABP7, CACNA1D, CACNG2, CACNG8, CADPS2, CAMK1D, CAMKV, CAMTA1,
CANT1, CAPN11, CARHSP1, CASK, CASP10, CCAR2, CCBE1, CCDC186, CCDC25, CCDC69, CCL19, CCL5, CCND1, CCNJL, CCNO, CCR6, CD2BP2, CD300E, CD36, CD99L2, CDAN1, CDC40, CDC42BPA, CDC42BPB, CDK16,
CDK19, CDK2AP2, CDK3, CDT1, CEACAM16, CENPM, CEP104, CES2, CFAP90, CFLAR, CHID1, CHM, CHMP4B, CHRNA4, CHST15, CHST3, CHST6, CIAO1, CIAO2A, CIC, CISD3, CLCN3, CLDN16, CLDN18, CLIP2,
CLMB, CLMN, CNGB1, CNNM1, CNNM2, COG4, COG7, COL9A2, COL9A3, CORO2A, CORO2B, CPSF7, CPT1A, CPT2, CREB3L2, CREBL2, CRISPLD2, CRTAP, CTIF, CTRC, CUX1, CXCL12, CXorf38, CYB561, CYB5B,
CYP11B2, CYP4F11, CYS1, DARS1, DBT, DCAF10, DCAF12L2, DCAF16, DCAF17, DCAF7, DCP2, DCTN5, DCUN1D4, DDOST, DDX19A, DDX55, DENND3, DENND5B, DFFA, DGKE, DHCR24, DHCR7, DHFR, DHRS12, DIPK2B,
DIS3L, DIXDC1, DLG5, DMAC2L, DNAJC16, DNAJC21, DNAL1, DNMT3A, DOK6, DPY19L3, DPYSL2, DR1, DRAM1, DSEL, DSG3, DSTYK, DUSP16, DUSP9, DUXA, DVL1, DVL3, EGLN3, ELAC2, ELOC, EMX2,
EN1, ENAH, ENGASE, ENTPD7, ENTREP2, EPM2A, EPN3, ERAP2, ERN1, EVC, EVI5L, EXOC7, EXOSC2, EXTL3, FAAP24, FADS1, FADS3, FADS6, FAHD1, FAM161A, FAM20B, FAM3A, FANCC, FASTKD2, FAXDC2,
FBH1, FBLIM1, FBXL19, FBXL7, FBXO24, FBXO27, FBXO31, FBXO40, FBXO6, FBXO9, FECH, FEM1A, FEZ1, FFAR3, FGD5, FGD6, FGF14, FGF9, FGFR2, FIMP1, FLVCR1, FOSL1, FOXG1, FOXK2, FOXO3,
FRAT1, FUT4, FUT6, FXN, FZD3, GADD45B, GALNT2, GALR1, GAS7, GATA3, GCC2, GCLM, GCNT2, GDAP1L1, GEN1, GFPT1, GGA1, GGA2, GGA3, GGCX, GGPS1, GINS4, GIPR, GJA3, GJD3,
GK5, GLI3, GLT1D1, GLYCTK, GMEB1, GMEB2, GNA12, GNAO1, GNB5, GNE, GNG7, GOLGA3, GPC1, GPR26, GPR82, GPX8, GRAMD4, GRB10, GRB2, GRK3, GRM6, GSE1, GTF2H5, GUCY1A1, GXYLT1,
H6PD, HABP2, HADH, HDAC11, HECTD1, HELZ2, HIP1, HIPK2, HK1, HMX1, HNRNPA2B1, HNRNPU, HOXB8, HOXC9, HPS4, HPSE2, HSD17B7, HSDL1, HSPB7, HYI, ICA1L, ICE2, ICOSLG, IDS, IDUA,
IFFO1, IFI27, IFITM10, IFNGR2, IFRD1, IL17RA, IL33R, IMMT, IMP3, INCENP, INF2, ING5, INHBB, INSIG1, INTS7, IP6K1, IQCC, IRAK1, IRF1, IRGQ, IRX2-DT, ITGAL, ITPRIPL2, IVD, IYD,
JAKMIP3, JAM3, JPH1, JRK, KANK2, KATNIP, KAZN, KCNA7, KCNIP3, KCNJ16, KCNJ5, KCNJ5-AS1, KCNMB1, KCTD15, KDM4B, KDM5A, KDM7A, KHK, KHSRP, KIAA1328, KIF1C, KIR3DS1, KLF12, KLF17, KLF6,
KLHDC8A, KLHL29, KLHL5, KMT2C, KRI1, KSR2, KY, LAIR1, LAMP2, LAX1, LCE6A, LDHD, LDLR, LEMD2, LENG8, LEP, LHFPL5, LILRB3, LIMD2, LINC01565, LINC02693, LMNB2, LMTK1, LMX1B, LONP2,
LONRF2, LPIN1, LPP, LRP2BP, LRRC14, LRRC2, LRRC27, LRRC3, LRRC58, LRRC8A, LRRC8E, LYPD5, MAFB, MAFK, MAGEB10, MAGT1, MALL, MAN2B2, MANEAL, MAPK4, MAPK9, MARCHF3, MARVELD3, MAST3, MAVS,
MBD1, MBD3, MCAM, MCUR1, MDFIC, MED12L, MED6, MEGF8, METTL21A, METTL2B, MEX3A, MGRN1, MICAL3, MICOS10, MIDN, MINDY2, MKX, MLANA, MLLT1, MMD2, MN1, MNX1, MPPED2, MREG, MRI1,
MRO, MROH1, MRPL57, MRPS10, MSI1, MSRB2, MTDH, MTG2, MTMR3, MTMR9, MTPAP, MTRFR, MUC20, MUC6, MVK, MYADM, MYLK4, MYO16, MYO1C, MYO7A, NACC2, NADK, NAIF1, NANOG, NANOS2,
NATD1, NAV2, NCALD, NCOA7, NCOR2, NDOR1, NDRG4, NDST1, NDUFA10, NDUFA11, NEK6, NEK8, NELL2, NEU3, NFATC2IP, NFIB, NFKBIB, NFRKB, NHLH2, NHSL1, NINL, NKX2-3, NKX2-4, NKX3-2, NLGN2,
NMNAT1, NPHS1, NR1H2, NRXN3, NTN1, NUP210, NYAP2, OCIAD1, ODR4, OGFOD2, OLIG1, OPA3, OPRL1, ORAI2, ORC6, OSBPL7, OSTM1, OTUD6A, OTUD7B, P2RX7, P3H4, PAFAH2, PAGR1, PARD3B, PBLD,
PCGF5, PCLAF, PCSK5, PCYOX1, PDE11A, PDE6A, PDK3, PEPD, PER2, PGAM5, PGBD5, PGCKA1, PGPEP1, PHACTR4, PHAX, PHC3, PHF24, PHKB, PIK3CG, PIK3R6, PILRA, PIP5K1C, PITPNM3, PKN3, PKNOX1,
PLA2G5, PLCD1, PLCXD1, PLEKHB2, PLEKHG4B, PLEKHM3, PLEKHN1, PLIN5, PLPP6, PLPPR2, PLXDC1, PLXNA4, PMM2, PNKD, PNLDC1, PNMA1, PNPO, PODXL, POFUT1, POLD4, POLH, POLL, POMT1, POPDC3, POU2F2,
POU4F1, PPARA, PPM1B, PPM1F, PPP1R26, PPP1R3B, PPP2R1B, PPP2R5C, PPP6R1, PRDM12, PRDM16, PRELP, PRICKLE1, PRIMA1, PRKCA, PRKRIP1, PRKX, PRMT2, PRND, PRR11, PRRG1, PSAPL1, PSD3, PSMB2, PTAFR,
PTAR1, PTBP3, PTK2, PTK6, PTPN2, PTPN3, PTPRB, PUM1, PWP2, PXMP2, PXMP4, PYCR3, QKI, QPCTL, QPRT, QRFPR, RAB11FIP1, RAB35, RAB3B, RAB3GAP1, RALGPS1, RASAL2, RASGRF1, RBBP4, RBBP8NL,
RBFOX2, RBM3, RBM41, RBM43, RC3H1, RDH10, RDH13, REPIN1, RERE, RFK, RFX1, RFX2, RGPD4, RGPD5, RGPD6, RGPD8, RGS12, RGSL1, RHBDD2, RIC3, RIMKLA, RNASE1, RNF14, RNF222, RNF44,
RNGTT, ROM1, ROR2, RPL7L1, RPP14, RPS6KA2, RPS6KC1, RPS6KL1, RPTOR, RRP15, RSL1D1, RSPH1, RTF1, RTL8A, RTL8B, RTN4RL1, RUSC1-AS1, S1PR3, SACK1H, SAMD4B, SAMD8, SARM1, SASH1, SBNO1, SCAMP1,
SCD5, SCLY, SCML4, SCN3B, SCN4B, SDC4, SDCBP, SDK1, SDS, SEC22A, SEC23IP, SEMA3E, SEMA6B, SEPTIN3, SEPTIN5, SEPTIN6, SEPTIN9, SERBP1, SERHL2, SERTAD4, SETD1A, SFRP1, SFTPB, SGK3, SGO1,
SH3BP2, SH3GLB2, SH3PXD2A, SH3RF1, SHCBP1, SHE, SIAH3, SIDT1, SIGLEC10, SIM2, SKA1, SLAMF8, SLBP, SLC11A1, SLC12A3, SLC17A5, SLC18A3, SLC22A23, SLC22A9, SLC25A15, SLC25A37, SLC25A4, SLC26A2, SLC28A2, SLC29A3,
SLC35C1, SLC35D4, SLC35E1, SLC35E4, SLC37A2, SLC38A12, SLC39A13, SLC44A1, SLC46A2, SLC4A1, SLC6A3, SLC6A4, SLFN5, SLIT1, SMAD5, SMAD7, SMCR8, SMG1, SMIM14, SNAP29, SNRNP48, SNTB2, SNX18, SNX30, SNX8,
SOHLH1, SOX11, SPAG6, SPATA13, SPATA6L, SPEG, SPIRE2, SPOCK2, SPPL3, SPRY4, SPTBN1, SPTLC3, SPTY2D1, SRC, SREK1IP1, SRP19, SSH1, SSR1, SST, ST3GAL1, STAC2, STARD13, STK4, STK40, STX1A,
SUFU, SULF2, SULT2A1, SUSD2, SUSD5, SUSD6, SV2B, SWAP70, SWI5, SWSAP1, SYAP1, SYDE1, SYK, SYNPO2L, SYNRG, SYT15, SYT2, SYT3, SZT2, TADA2B, TAF8, TAPT1, TARDBP, TBC1D15, TBC1D5,
TBC1D9, TBL1X, TBX2, TCF19, TCF21, TEAD3, TENM2, TENT4A, TEP1, TET2, TET3, TFAP2B, TFDP2, TGOLN2, TIGD6, TIMP2, TIPE1, TKFC, TLCD4, TLR10, TM7SF3, TMBIM4, TMEM120B, TMEM130, TMEM181,
TMEM192, TMEM200B, TMEM201, TMEM223, TMEM245, TMEM248, TMEM37, TMX3, TNFAIP3, TNFRSF1B, TNFRSF8, TNFRSF9, TNFSF10, TNRC6A, TNRC6B, TOMM40, TOP3A, TOR4A, TP53I11, TP63, TPRG1L, TRAF6, TRAM2, TRIM35, TRIM56,
TRIM65, TSHZ2, TSPAN33, TSPOAP1, TTC3, TTLL12, TTLL3, TUBA8, TUBD1, TUSC1, TWIST1, TXNRD3, UBE2G2, UBE2H, UBE2QL1, UBIAD1, UBR2, UBXN2B, UCK1, UGGT1, ULBP1, UNC5CL, UNKL, UQCC3, UQCRB,
URB1, USF3, USP49, UTP25, VENTX, VIPR2, VMA22, VPS53, VSTM2L, VXN, WASF3, WDR45B, WDR7, WIPF3, WIPI2, WIZ, WNT10A, WNT5B, WSB1, WWC3, XAF1, XPNPEP3, YIF1B, YPEL2, YWHAB,
ZBED1, ZBP1, ZBTB24, ZBTB32, ZBTB34, ZBTB40, ZBTB6, ZBTB7A, ZBTB8A, ZC3H12D, ZCCHC14, ZCCHC24, ZCCHC3, ZDHHC3, ZFHX2, ZFHX3, ZFP14, ZFP41, ZFR2, ZIC2, ZMAT3, ZMYM5, ZNF10, ZNF114, ZNF264,
ZNF273, ZNF292, ZNF317, ZNF320, ZNF329, ZNF394, ZNF407, ZNF417, ZNF44, ZNF554, ZNF555, ZNF561, ZNF577, ZNF578, ZNF652, ZNF653, ZNF665, ZNF667, ZNF701, ZNF716, ZNF766, ZNF776, ZNF791, ZNF865, ZNF91,
ZXDC, ZYG11B
